microRNA set: Endometrial serous adenocarcinoma
Species: Homo sapiens
Database: miEAA, MNDR precursor

microRNAs (1):
- hsa-mir-34b
